Gene set: regulation of interleukin-8 production
Species: Homo sapiens
Database: Harmonizome dataset GO Biological Process Annotations 2025
Description: Any process that modulates the frequency, rate, or extent of interleukin-8 production. (Gene Ontology, GO_0032677)
Link: http://amigo.geneontology.org/amigo/term/GO:0032677
Set type: biological process
Association: gene-biological process associations from curated gene annotations
Measurement: association by literature curation

Genes (84):
ADIPOQ, AFAP1L2, AIFM2, ANXA1, ANXA4, APOA2, ARRB1, BCL10, BCL3, BPI, C5AR2, CACTIN, CALCA, CD2, CD244, CD33, CD58, CD74, CHAMP1, CHI3L1, CLEC7A, CSRP1, DDIT3, DEFA5, ELANE,
F2R, F2RL1, F3, FADD, FCN1, FFAR2, GDF2, HMGB1, HSPA1A, HSPA1B, HYAL2, IL10, IL17D, IL17F, IL1B, IL6, IL6R, KLF4, LAMTOR5, LBP, LEP, LGALS9, LILRA2, MAP2K5, MAPKBP1,
MAVS, MYD88, NANOS2, NDUFA2, NLRP10, NOD1, NOD2, OTUD7B, PARK7, PLA2G1B, PRKD2, PTPN22, PTPRC, PYCARD, RAB1A, RELA, RIGI, RIPK1, SERPINE1, SSC5D, STAT3, SYK, TIRAP, TLR1, TLR2,
TLR3, TLR4, TLR5, TLR6, TLR7, TLR8, TLR9, TNF, ZNF580
